positive regulation of non-canonical NF-kappaB signal transduction
Rattus norvegicus, Gene Ontology annotations

Any process that activates or increases the frequency, rate or extent of the non-canonical NF-kappaB cascade.

Identifier: GO:1901224
Synonyms: activation of non-canonical NF-KB signaling; activation of noncanonical NF-kappaB signaling; activation of noncanonical nuclear factor kappaB (NF-kappaB) pathway; positive regulation of NIK/NF-kappaB cascade; positive regulation of NIK/NF-kappaB signaling; positive regulation of non-canonical NF-KB signaling
Parent terms: is a regulation of non-canonical NF-kappaB signal transduction; is a positive regulation of intracellular signal transduction
Regulates: positively regulates non-canonical NF-kappaB signal transduction
Aspect: biological process
Evidence codes: IBA biological aspect of ancestor; IDA direct assay; IEA electronic annotation; IMP mutant phenotype; ISO sequence orthology; ISS sequence or structural similarity

Genes annotated directly (20):
- Ank3 (ankyrin 3): involved in, IMP PMID:29079505
- Crebbp (CREB binding lysine acetyltransferase): involved in, IMP PMID:20926146
- Edaradd (EDAR associated via death domain): involved in, IMP PMID:22013926
- Edn1 (endothelin 1): involved in, IDA (occurs in smooth muscle cell of the pulmonary artery) PMID:28484848
- Eif2ak2 (eukaryotic translation initiation factor 2-alpha kinase 2): involved in, ISS; ISO
- Glrx (glutaredoxin): involved in, IMP PMID:19938943
- Lrrc19 (leucine rich repeat containing 19): acts upstream of or within, ISO | involved in, IBA; IEA
- Phb1 (prohibitin 1): involved in, ISS; IEA; ISO
- Phb2 (prohibitin 2): involved in, ISS; ISO
- Rbck1 (RANBP2-type and C3HC4-type zinc finger containing 1): involved in, IBA; ISO
- Rc3h1 (ring finger and CCCH-type domains 1): acts upstream of or within, ISO | involved in, IEA
- Rc3h2 (ring finger and CCCH-type domains 2): acts upstream of or within, ISO | involved in, IEA
- Ripk1 (receptor interacting serine/threonine kinase 1): involved in, IMP PMID:32308116
- Rps3l1 (ribosomal protein S3 like 1): involved in, IEA
- Sash1 (SAM and SH3 domain containing 1): acts upstream of or within, ISO | involved in, IBA
- Sharpin (SHANK-associated RH domain interactor): involved in, IBA
- Smpd3 (sphingomyelin phosphodiesterase 3): involved in, IMP PMID:14720208
- Sphk1 (sphingosine kinase 1): involved in, ISS; ISO
- Tnf (tumor necrosis factor): acts upstream of or within, ISO | involved in, IEA; ISO
- Trip6 (thyroid hormone receptor interactor 6): involved in, IBA; IEA; ISO

Genes annotated directly: involved in, IEA; ISO (14):
Ago1 Ago3 App Ifi35 Il18r1 Map3k7 Nod1 Nod2 Pycard Tnfrsf11a Tnfsf14 Trim21 Trim55 Vcp

Genes annotated directly: involved in, ISO (27):
C1qtnf4, Trim44, Actn4, Cd86, Ccl19, Il1b, Nlrp12, Havcr2, Nmi, Pdcd4, Nlrp3, Nr3c2, Lgals5, Rps3, Ddx3x, Uxt, Trem2, Laptm5, Adissp, Cd74, Trim26, Mir182, Hmgb1, Ager, Tnfsf11,
Il18, Trim56

Genes annotated directly: acts upstream of or within, ISO (4):
Edar, Calr, Eda, Grem1
